bronchitis
Rattus norvegicus, Rat Genome Database disease ontology annotations

A bronchial disease that is an inflammation of the bronchial tubes. It is caused by bacteria and viruses. The disease has symptom cough with mucus, has symptom shortness of breath, has symptom low fever and has symptom chest tightness.

Identifier: DOID:6132
Synonyms: acute bronchitis; Bronchitides; chest cold; chest infection; chronic bronchitis; CI - chest infection
Parent terms: is a bronchial disease; is a Inflammation; is a Respiratory Tract Infections
Child terms with annotated genes: bronchiolitis (86); Chronic Bronchitis (19)
Evidence codes: IEP expression pattern; ISO sequence orthology

Genes annotated directly (16):
- Arid1a (AT-rich interaction domain 1A): ISO from ClinVar PMID:25741868
- Cftr (CF transmembrane conductance regulator): ISO from ClinVar PMID:10639207
- Cyp1a1 (cytochrome P450, family 1, subfamily a, polypeptide 1): ISO PMID:14593914
- Dnah11 (dynein, axonemal, heavy chain 11): ISO from ClinVar PMID:25741868
- Egr1 (early growth response 1): ISO PMID:17384085
- Fat4 (FAT atypical cadherin 4): ISO from ClinVar
- Hdac2 (histone deacetylase 2): treatment, IEP PMID:22708526
- Ifng (interferon gamma): resistance, ISO PMID:20953328
- Il1rapl1 (interleukin 1 receptor accessory protein-like 1): ISO from ClinVar PMID:25741868
- Il21r (interleukin 21 receptor): ISO from ClinVar PMID:22235133
- Pmp22 (peripheral myelin protein 22): ISO from ClinVar PMID:10399754
- Rag1 (recombination activating 1): ISO from ClinVar PMID:11133745
- Sbds (Sbds, ribosome maturation factor): ISO from ClinVar PMID:12496757
- Stxbp1 (syntaxin binding protein 1): ISO from ClinVar PMID:19557857
- Taf1 (TATA-box binding protein associated factor 1): ISO from ClinVar PMID:25741868
- Usp9x (ubiquitin specific peptidase 9, X-linked): ISO from ClinVar PMID:25741868

Further genes annotated to more specific terms (93):
Cyp2e1, Postn, Tlr4, Muc5b, Mpo, Il15, Ptgdr2, Il9, Edn1, Klrk1, Cxcl11, Ormdl3, Il1rn, Adrb2, Nfkbia, Mucl3, Vegfa, Cd14, Ccl17, Ccl11, Nos2, Csf2, Tslp, Ccl22, Ptger2,
Bcl2, Ccl2, Tnfrsf1a, Gc, Foxp3, Tnfrsf1b, Hmox1, Cat, Bcl2l1, Il13ra2, Crp, Gzmb, Ccl7, Icam1, Il10, Ccr2, Tap2, Vdr, Il2rg, Cxcl9, Casp1, Nfkb1, Il1b, Adam33, Cd274,
Pdcd1, Ccl5, Cysltr1, C3, Il33, Cdhr3, Il1rl1, Il13ra1, Ctla4, Mmp9, Fas, Adora2a, Tlr9, Cxcr3, Scgb1a1, Ace, Gstm1, Muc5ac, Cd86, Il4, Tnfrsf10b, Nos3, Mbl2, Cx3cr1, Npy,
Tlr5, Gstt1, Ugp2, Il17a, Tnf, Flt3, Stat5a, Il13, Sftpd, Il4r, Jak3, Muc1, Il6, Ifnl1, Nod2, Cd40, Cxcl10, Gapdh
